Organism: Xenopus laevis
Source: Gene Ontology annotations
Aspect: molecular function
Evidence codes: IEA electronic annotation; ISS sequence or structural similarity

Genes annotated directly (8):
- lamtor2.L (late endosomal/lysosomal adaptor, MAPK and MTOR activator 2 L homeolog): contributes to, ISS | enables, IEA
- dennd1a.S (DENN domain containing 1A S homeolog): enables, IEA; ISS
- tsfm.L (Ts translation elongation factor, mitochondrial L homeolog): enables, ISS
- sh3bp5l.L (SH3-binding domain protein 5 like homeolog): enables, ISS; IEA
- gapvd1.S (GTPase activating protein and VPS9 domains 1 S homeolog): enables, IEA; ISS
- ric8a.S: enables, ISS; IEA
- rab3gap1.L (RAB3 GTPase activating protein catalytic subunit 1 L homeolog): enables, ISS
- lamtor2.S (late endosomal/lysosomal adaptor, MAPK and MTOR activator 2 S homeolog): contributes to, ISS | enables, IEA

Genes annotated directly: enables, IEA (180):
abr.L, abr.S, akap13.L, als2.L, arfgef1.L, arfgef1.S, arfgef2.L, arfgef3.S, arhgef1.S, arhgef10.L, arhgef10.S, arhgef10l.L, arhgef11.L, arhgef11.S, arhgef12.L, arhgef12.S, arhgef15.L, arhgef15.S, arhgef16.L, arhgef16.S, arhgef17.L, arhgef17.S, arhgef18.S, arhgef19.S, arhgef2.L,
arhgef2.S, arhgef25.L, arhgef25.S, arhgef26.L, arhgef26.S, arhgef28.L, arhgef3.2.L, arhgef3.2.S, arhgef3.S, arhgef37.L, arhgef38.L, arhgef38.S, arhgef39.L, arhgef4.L, arhgef4.S, arhgef40.L, arhgef40.S, arhgef6.L, arhgef6.S, arhgef7.L, arhgef7.S, arhgef9.L, bcar3.L, bcar3.S, bcr.S,
c1h9orf72.L, cyth1.S, cyth2.L, cyth4.L, dennd1b.L, dennd1b.S, dennd1c.L, dennd2a.L, dennd2a.S, dennd2b.S, dennd4b.L, dennd4c.L, dennd4c.S, dennd5a.S, dennd5b.L, dnmbp.L, dnmbp.S, dock1.L, dock1.S, dock10.L, dock10.S, dock11.L, dock2.L, dock4.L, dock4.S,
dock5.L, dock7.L, dock8.L, dock9.L, dock9.S, ect2.L, ect2.S, eif2b4.L, eif2b5.S, farp1.S, fbxo8.L, fbxo8.S, fgd1.S, fgd3.L, fgd4.S, fgd5.L, fgd5.S, fgd6.L, fgd6.S, gapvd1.L, iqsec2.S, iqsec3.L, iqsec3.S, itsn1.L, itsn2.L,
kalrn.L, net1.L, net1.S, ngef.L, ngef.S, plce1.L, plekhg1.L, plekhg1.S, plekhg2.S, plekhg3.L, plekhg4.L, plekhg4.S, plekhg5.L, plekhg5.S, plekhg7.L, plekhg7.S, preb.L, prex1.L, psd.S, rab3il1.L, rab3ip.L, rab3ip.S, rabgef1.L, rabgef1.S, rabif.S,
ralgds.S, ralgps1.L, ralgps1.S, ralgps2.L, ralgps2.S, rap1gds1.L, rap1gds1.S, rapgef1.S, rapgef2.L, rapgef2.S, rapgef3.L, rapgef3.S, rapgef4.L, rapgef5.L, rapgef6.S, rapgefl1.L, rapgefl1.S, rasgef1a.L, rasgef1a.S, rasgef1b.L, rasgef1b.S, rasgrf1.L, rasgrf1.S, rasgrp1.L, rasgrp1.S,
rasgrp2.L, rasgrp2.S, rasgrp4.L, rgl2.L, ric8a.L, ric8b.L, rin1.L, rin2.L, rin2.S, rin3.L, rin3.S, sh2d3c.L, sh2d3c.S, sh3bp5.L, sh3bp5.S, sh3bp5l.S, sos1.L, sos1.S, sos2.L, sos2.S, spata13.L, spata13.S, tiam1.L, tiam1.S, vav1.L,
vav2.L, vav2.S, vav3.L, vav3.S, vps9d1.L

Genes annotated directly: contributes to, ISS (4):
- lamtor1.S (late endosomal/lysosomal adaptor, MAPK and MTOR activator 1 S homeolog)
- lamtor5.S (late endosomal/lysosomal adaptor, MAPK and MTOR activator 5 S homeolog)
- lamtor3l.L (late endosomal/lysosomal adaptor, MAPK and MTOR activator 3 like L homeolog)
- lamtor3.L (late endosomal/lysosomal adaptor, MAPK and MTOR activator 3 L homeolog)

GO term: guanyl-nucleotide exchange factor activity
Stimulates the exchange of GDP to GTP on a signaling GTPase, changing its conformation to its active form. Guanine nucleotide exchange factors (GEFs) act by stimulating the release of guanosine diphosphate (GDP) to allow binding of guanosine triphosphate (GTP), which is more abundant in the cell under normal cellular physiological conditions.
Identifier: GO:0005085
Synonyms: GDP-dissociation stimulator activity; GDS; GEF; guanyl-nucleotide release factor activity; guanyl-nucleotide releasing factor; Rho guanine nucleotide exchange factor
Parent terms: is a GTPase regulator activity
